microRNA set: Ttc17
Species: Mus musculus
Database: miEAA, miRTarBase mature

microRNAs (4):
mmu-miR-344e-3p, mmu-miR-344d-3p, mmu-miR-703, mmu-miR-410-3p
